Organism: Homo sapiens
Source: miEAA, miRBase Seed family mature

microRNAs (1):
hsa-miR-1204

microRNA set: CGUGGCC
